Compound: PD015402
Species: Homo sapiens
Database: Probes & Drugs

Targets (17):
- KDM4E (lysine demethylase 4E): biochemical pActivity 4.65
- NOS2 (nitric oxide synthase 2): inhibitor; biochemical pActivity 6.54
- ALDH1A1 (aldehyde dehydrogenase 1 family member A1): biochemical pActivity 4.4
- NOS3 (nitric oxide synthase 3): inhibitor; biochemical pActivity 5.7
- CHRM1 (cholinergic receptor muscarinic 1): biochemical pActivity 4.75
- ALOX15 (arachidonate 15-lipoxygenase): biochemical pActivity 4.9
- CYP2D6 (cytochrome P450 family 2 subfamily D member 6 (gene/pseudogene)): biochemical pActivity 6.6
- BLM (BLM RecQ like helicase): biochemical pActivity 7.9
- CYP2C19 (cytochrome P450 family 2 subfamily C member 19): biochemical pActivity 6.6
- MAPK1 (mitogen-activated protein kinase 1): biochemical pActivity 4.6
- TSHR (thyroid stimulating hormone receptor): biochemical pActivity 4.4
- MAPT (microtubule associated protein tau): biochemical pActivity 4.55
- NOS1 (nitric oxide synthase 1): inhibitor; biochemical pActivity 6.3
- MEN1 (menin 1): biochemical pActivity 4.4
- CYP3A4 (cytochrome P450 family 3 subfamily A member 4): biochemical pActivity 4.9
- KMT2A (lysine methyltransferase 2A): biochemical pActivity 4.4
- CYP1A2 (cytochrome P450 family 1 subfamily A member 2): biochemical pActivity 6.9
